4-hydroxyphenylpyruvate dioxygenase activity
Arabidopsis thaliana, Gene Ontology annotations

Catalysis of the reaction: 4-hydroxyphenylpyruvate + O2 = homogentisate + CO2.

Identifier: GO:0003868
Parent terms: is a oxidoreductase activity, acting on single donors with incorporation of molecular oxygen, incorporation of two atoms of oxygen
Aspect: molecular function
Evidence codes: IBA biological aspect of ancestor; IDA direct assay; IEA electronic annotation

Genes annotated directly (1):
- PDS1 (4-hydroxyphenylpyruvate dioxygenase): enables, IDA PMID:15301540; IDA PMID:9701587; IEA; IBA
